Organism: Homo sapiens
Source: DisGeNET, all sources
Class: Disease or Syndrome

Score 0.3 or more (18):
LDLR APOB PCSK9 APOE LDLRAP1 CETP LPL PON1 HMGCR ABCA1 ABCG5 APOA4 LIPC PON2 ABCG8 SREBF2 APOA2 APOC3

Score 0.1 to 0.3 (22):
GK, STAP1, CACNA1A, FARSA, ICAM3, LPA, PDE4A, PRKCSH, TYK2, CARM1, CDC37, KANK2, ZNF562, ZNF823, ZNF317, ZNF561, RAVER1, ZNF563, ZNF846, ZNF561-AS1, C3P1, MIR6886

Score below 0.1, mostly text-mined (163):
APOA1, EGF, CRP, SLCO1B1, CAD, COL9A1, COL9A2, COL9A3, COMP, CYP7A1, LIPA, ABCB1, SCN8A, SELE, TNF, ANGPTL3, CHDH, AGT, ALOX5AP, RUNX1, CCR4, ACE, F3, FTH1, NR3C1,
HPD, CXCL8, CXCR1, LCAT, LRP1, MMP9, MYBPC3, NHS, OCA2, SERPINE1, REN, SLC2A1, THBD, VLDLR, PLA2G7, PEA15, CCN6, AGO2, VSX1, MIR33A, MIR505, HLP, ABO, ADPRH, ADRB3,
ABCD2, ALOX5, ANXA5, APOC2, APOH, BTF3P11, C4BPA, C4BPB, CD28, COX7B, CRABP2, CUX1, EDN1, CELSR2, EGFR, EPHX2, ESR1, EXT1, EXT2, FGB, GH1, GHR, GLB1, GCLC, GPT,
GPX4, CXCL3, GSS, HCLS1, CFH, HSPG2, ICAM1, IL1B, IL2RB, IL4R, IL6, IL10, IL18, ITGB2, KDR, STMN1, LRP5, KMT2A, MMP1, MMP2, MMP3, MPO, MTHFR, NOS3, NPPA,
OLR1, TNFRSF11B, POR, PTPRC, ROS1, S100A12, SCNN1A, SDC2, SLC22A3, SMARCA4, SORL1, SP1, STAT1, TCF3, TGFB1, TIMP1, TLR4, TNFRSF1B, TNNT1, TNFSF4, TXN, TYRP1, USF1, USF2, FGF23,
HMGA2, APOL1, KHSRP, PDE5A, TNFSF10, TNFRSF10D, TNFRSF10C, TNFRSF10A, CH25H, CD163, ADIPOQ, LIPG, ABCG2, MVP, TRIB1, TNFSF13B, PSIP1, COG2, TBC1D9, PLA2G15, SACS, SIGLEC7, MYLIP, INSIG2, HDL3,
ACSS2, PLAAT1, AICDA, KIDINS220, SEMA6A, ACCS, TNFRSF13C, APOA5, PNPLA5, PHACTR1, LINC01194, LINC01672, DALIR

Disease: Hypercholesterolemia, Familial
UMLS: C0020445
